Gene list: 1-hydroxy-2-naphthoic acid
Species: Homo sapiens
Database: Harmonizome dataset CTD Gene-Chemical Interactions
Description: A 2-naphthoic acid carrying a hydroxy substituent at the 1-position. It is a xenobiotic metabolite produced by the biodegradation of phenanthrene by microorganisms. (Chemical Entities of Biological Interest Ontology, CHEBI_36108)
Link: http://ctdbase.org/detail.go?type=chem&acc=C050175
Set type: chemical
Association: gene-chemical associations by manual literature curation
Measurement: association by literature curation

Genes (9):
- PTGS2 (prostaglandin-endoperoxide synthase 2)
- RELA (RELA proto-oncogene, NF-kB subunit)
- MAPK1 (mitogen-activated protein kinase 1)
- MAPK3 (mitogen-activated protein kinase 3)
- NOS2 (nitric oxide synthase 2)
- MAPK8 (mitogen-activated protein kinase 8)
- IL1B (interleukin 1 beta)
- IL6 (interleukin 6)
- NFKBIA (NFKB inhibitor alpha)
